Experiment (factor, cell type, genome): USF2 HEPG2 HG19
Species: Homo sapiens
Database: ChEA3, ENCODE ChIP-seq library
Content: genes bound by the factor in one ENCODE ChIP-seq experiment

Putative targets (1823):
AARS1, AASS, AATF, ABCA1, ABCA17P, ABCA7, ABCB6, ABCC2, ABCF2, ABCF3, ABHD10, ABHD4, ABHD8, ACAD10, ACADM, ACE2, ACOT8, ACOX1, ACOX3, ACP2, ACSL3, ACSM5, ACSS3, ACTG1, ACTR5,
ADAM10, ADAM17, ADAMTS6, ADAR, ADAT2, ADCY10, ADGRF3, ADI1, ADIPOR2, ADM, ADNP2, ADO, ADPGK, ADSS2, AEN, AFF4, AGTRAP, AGXT, AIMP2, AKAP10, AKAP8, AKAP9, AKR1A1, AKT1S1, ALDH3A2,
ALDH3B1, ALDH4A1, ALKBH2, ALKBH4, ALKBH5, ALKBH7, ALS2, AMDHD2, AMN, AMN1, AMPD2, AMZ2, ANAPC13, ANAPC2, ANAPC7, ANGEL1, ANK2, ANKRA2, ANKRD12, ANKRD37, ANKRD39, ANKRD49, ANKRD55, ANKRD65, ANLN,
ANO5, ANO6, ANP32E, ANXA4, ANXA6, ANXA9, AOX1, AP1S2, AP3M2, AP4M1, AP5Z1, APEX1, API5, APOA1, APOA2, APOA5, APOB, APPL1, AQP11, ARAP1, ARF4, ARF6, ARFGEF2, ARHGAP12, ARHGAP45,
ARHGDIA, ARHGEF16, ARL1, ARL2, ARL2-SNX15, ARL8B, ARMC1, ARMC9, ARMCX3, ARMCX6, ARV1, ARX, ASB2, ASNSD1, ASPM, ASPSCR1, ATAD2, ATF1, ATF4, ATF6B, ATF7, ATF7IP2, ATG14, ATG16L1, ATG5,
ATIC, ATM, ATN1, ATP1A1, ATP5MC1, ATP5ME, ATP5PD, ATP6AP1, ATP6AP2, ATP6V0A1, ATP6V0B, ATP6V0D1, ATP6V0E1, ATP6V0E2, ATP6V1C1, ATP6V1D, ATP6V1E1, ATP6V1G1, ATP6V1H, ATPAF2, ATXN2, ATXN3, AVL9, B3GAT3, B3GNT9,
B9D1, BACE1, BAG4, BANF1, BATF2, BAX, BBS9, BCAS2, BCCIP, BCL6, BCRP2, BEX1, BEX2, BEX4, BFAR, BIRC3, BIRC6, BIRC7, BIVM, BLCAP, BLOC1S1, BLOC1S6, BNIP1, BNIP3, BNIP3L,
BOLA1, BORA, BPIFB2, BPNT1, BRAP, BRCA2, BRDT, BRF2, BRI3, BRIX1, BRMS1L, BTBD7, BTF3L4, BTG1, BUB1B, BUB3, BZW2, C1D, C1QTNF2, C2CD4A, C2CD5, C4BPB, CA5BP1, CABIN1, CACYBP,
CAD, CAGE1, CALCRL, CALHM1, CALM1, CALM2, CALR3, CALU, CAMLG, CANX, CAP1, CAPN10, CAPN7, CASP8, CBX1, CBX6, CBX8, CC2D1B, CCAR2, CCDC126, CCDC138, CCDC142, CCDC146, CCDC167, CCDC61,
CCDC7, CCDC86, CCDC9, CCDC97, CCL15, CCL16, CCN1, CCNB1, CCNB2, CCNJ, CCNT1, CCNT2, CCT2, CCT4, CCT6A, CD46, CDADC1, CDC27, CDC42, CDC42EP4, CDC50A, CDCA2, CDH1, CDH15, CDK20,
CDK2AP2, CDK4, CDK7, CDNF, CDON, CEACAM1, CEACAM6, CENPK, CENPM, CEP126, CEP83, CEP95, CERS6, CFAP57, CFL2, CHAC2, CHAF1A, CHCHD4, CHD9, CHEK2, CHM, CHMP2B, CHMP3, CHMP4C, CHORDC1,
CHSY1, CHTOP, CIAO1, CILK1, CIPC, CIRBP, CISD1, CITED2, CKAP5, CKLF, CKLF-CMTM1, CLCN4, CLCN5, CLCN6, CLCN7, CLGN, CLK1, CLK2, CLK4, CLN5, CLP1, CLTA, CLTC, CNPY2, CNST,
CNTLN, COA3, COA4, COA7, COG5, COG8, COIL, COL5A2, COMMD1, COMMD2, COMMD3, COMMD3-BMI1, COMMD4, COMMD8, COMMD9, COPG1, COPS5, COPS9, COQ10A, COQ10B, COX20, COX5A, COXFA4, CPA3, CPD,
CPN2, CPNE1, CPS1, CPVL, CRADD, CRB3, CREB3L3, CRELD1, CRISPLD1, CSDE1, CSE1L, CSKMT, CSTB, CTCF, CTDSP1, CTH, CTIF, CTSB, CTSD, CTSL, CTU2, CUTA, CUTC, CWC25, CYB5B,
CYB5R5, CYBA, CYCS, CYP4F2, CYTH3, DAD1, DBI, DCAF11, DCAF17, DCAF4, DCK, DCTN4, DCTN5, DCTPP1, DCUN1D5, DDB1, DDRGK1, DDX1, DDX18, DDX20, DDX27, DDX49, DDX51, DDX55, DEF6,
DEFB1, DENND6A, DEPDC1, DEPDC4, DEPDC7, DERL1, DESI2, DFFA, DGAT1, DHPS, DHRS1, DHX33, DHX37, DHX38, DHX57, DHX58, DIAPH2, DIMT1, DIP2B, DIS3L2, DMAC2L, DNAAF1, DNAAF19, DNAAF5, DNAJB12,
DNAJC10, DNAJC11, DNAJC12, DNAJC16, DNAJC18, DNAJC3, DNAJC7, DNAJC8, DNAJC9, DNTTIP2, DOLK, DPH1, DPH2, DPH6, DPM1, DPP4, DQX1, DRC3, DRC9, DSN1, DSTN, DTNA, DTWD1, DTX3, DUS2,
DVL2, DXO, DYM, DYNC2I1, DYNC2LI1, DYNLRB1, DZIP1, EAPP, EBP, ECD, ECHDC1, ECHDC2, EEF1AKMT1, EEF1B2, EEF2, EEF2K, EEPD1, EFCAB10, EFTUD2, EI24, EIF1AD, EIF1B, EIF1B-AS1, EIF2B1, EIF2B3,
EIF2B4, EIF2S3, EIF3A, EIF3D, EIF3F, EIF3K, EIF4A3, EIF4E1B, EIF4E2, EIF4EBP3, EIF4G1, EIF4G2, EIPR1, ELAC1, ELAC2, ELK1, ELOVL4, ELP4, EMC1, EMC2, EMC4, EMC6, EMC9, EML4, ENC1,
ENDOG, ENO1-AS1, ENO2, ENOPH1, ENTPD3-AS1, ENTPD6, EPDR1, EPG5, EPM2AIP1, EPSTI1, ERCC5, ERCC6, ERI1, ERI2, ERICH1, ERLIN1, ERLIN2, ERMP1, ERP29, ESCO1, ESF1, ESRP2, ESYT3, ETFA, ETNK1,
ETNPPL, ETV3, ETV5, EWSR1, EXOC1, EXOSC1, EXOSC5, EXOSC6, FAABTP, FABP9, FAHD1, FAM120B, FAM131A, FAM13A, FAM161B, FAM167B, FAM168B, FAM185A, FAM47E, FANCF, FANCL, FARS2, FARSA, FASTKD4, FASTKD5,
FAU, FBXL2, FBXL5, FBXL9P, FBXO24, FBXO25, FBXO28, FBXO32, FBXO33, FBXW8, FDPS, FDX2, FEM1B, FGG, FGGY, FHIT, FIP1L1, FITM2, FKBP15, FKTN, FLAD1, FLRT3, FLVCR2, FMR1, FNDC3B,
FNIP1, FOSL2, FOXA1, FOXM1, FOXQ1, FOXRED1, FOXRED2, FRA10AC1, FRG1BP, FTCDNL1, FTL, FUBP3, G3BP1, G3BP2, G6PC3, GAA, GABPB1, GADD45A, GADD45B, GAK, GALNS, GALT, GAPDH, GAS2L3, GAS5,
GATA4, GATAD1, GATB, GATC, GATD1, GBE1, GCFC2, GCH1, GCHFR, GCKR, GCNT3, GDF15, GEM, GEMIN2, GEMIN5, GEMIN7, GEMIN8, GET3, GET4, GFM1, GGA2, GGCT, GGCX, GGH, GHDC,
GIN1, GINS1, GIT2, GLB1, GLG1, GLO1, GLOD4, GLS, GLYR1, GMCL1, GMFB, GMNN, GMPPA, GNAI3, GNB1L, GNL2, GNL3, GNPDA1, GNPDA2, GNPTG, GNS, GOLGA4, GOLGB1, GOLPH3, GOLT1A,
GON4L, GOPC, GOSR2, GOT2, GPAT4, GPATCH11, GPATCH3, GPD1, GPR176, GPRASP3, GPSM2, GPX1, GRB14, GRN, GRPEL1, GTF2A1, GTF2B, GTF2E1, GTF2H1, GTF2H3, GTF2H5, GTF3A, GUCY2C, GUSB, GUSBP11,
GYG1, H2AC11, H2AX, H2AZ2, HAAO, HACE1, HAGH, HASPIN, HCFC1R1, HCFC2, HDAC3, HDAC5, HEATR5A, HEATR5B, HELQ, HEMK2, HERC5, HERPUD2, HES6, HLA-E, HLF, HMBS, HMGB2, HMGCL, HMGCS1,
HMGN2, HMGXB3, HMOX1, HMOX2, HNRNPA3, HNRNPH1, HNRNPH2, HNRNPM, HNRNPR, HNRNPUL1, HOTAIRM1, HOXA1, HOXA11, HOXA5, HOXA7, HOXB7, HOXC10, HOXC13, HOXC9, HOXD1, HOXD10, HPD, HPS1, HPS4, HS1BP3,
HSD11B1L, HSDL1, HSF2, HSF2BP, HSP90AB1, HSPA2, HSPA9, HULC, IARS1, ID1, IDUA, IER2, IER5, IFT38, IFT70B, IGHMBP2, IK, IL32, IL34, IMPDH2, INCA1, INHBE, INO80B, INO80B-WBP1, INPP5B,
INTS2, INTS6, INTU, IPO4, IPO7, IRF3, IRF9, ISG20, ISOC2, ITGAV, ITPR1, JMJD4, JMY, JTB, KAT5, KATNA1, KATNB1, KCNJ18, KCNQ1OT1, KCTD5, KCTD9, KDM1A, KDM6A, KIAA0586, KIAA1143,
KIDINS220, KIF11, KIF15, KIF25, KLC4, KLF10, KLF15, KLF3, KLF6, KLHDC3, KLHDC4, KLHL12, KLHL22, KLHL24, KLHL28, KLHL30, KNG1, KPNA3, KPNB1, KYAT3, L2HGDH, LACTB2, LAMP1, LAMTOR1, LARP1B,
LATS2, LBX2, LCORL, LDHA, LDHD, LEMD3, LETMD1, LGALS3BP, LGALS8-AS1, LIAS, LIG3, LIN28B, LINC00426, LINC00471, LINC00494, LINS1, LIPG, LMBRD2, LMTK2, LNP1, LNPEP, LRCH4, LRIG3, LRPPRC, LRRC1,
LRRC40, LRRC8D, LRWD1, LSM10, LTA4H, LTN1, LTO1, LTV1, LY96, LYAR, LYPLAL1, LZTFL1, M6PR, MADD, MAFG, MAGOHB, MAK16, MAL2, MANBA, MAP1LC3B, MAP2K1, MAP3K11, MAPDA, MAPK3, MAPRE2,
MARCHF8, MARVELD2, MAST3, MCCC1, MCCC2, MCM2, MCOLN1, MCRIP1, MCRS1, MDH1, MDM2, MDN1, MDP1, MED10, MED28, MED9, MEGF9, METTL1, METTL13, METTL18, METTL3, MFHAS1, MFSD1, MGAT2, MIB2,
MIEF1, MILIP, MIMS1, MINDY2, MIPEP, MIPOL1, MIR3178, MIR3193, MIR3196, MIR345, MIR3649, MIR3655, MIR3917, MIR3928, MIR4470, MIR4522, MIR4651, MIR4661, MIR4757, MIR564, MIR632, MIR639, MIR658, MIRLET7I, MIS18BP1,
MITD1, MIX23, MKKS, MKNK1, MLF1, MLH1, MLKL, MLX, MMAA, MMACHC, MMS19, MMUT, MNX1-AS1, MOCS1, MORC3, MORN1, MORN2, MOSPD2, MPC1, MPHOSPH6, MPND, MPV17, MRE11, MRM1, MRM3,
MRPL12, MRPL15, MRPL17, MRPL18, MRPL2, MRPL20, MRPL21, MRPL23-AS1, MRPL24, MRPL30, MRPL34, MRPL35, MRPL36, MRPL40, MRPL45, MRPL45P2, MRPL47, MRPL49, MRPL51, MRPL52, MRPL53, MRPL55, MRPS12, MRPS15, MRPS17,
MRPS23, MRPS28, MRPS7, MRTO4, MTCH1, MTCH2, MTDH, MTHFD2, MTHFR, MTHFSD, MTM1, MTMR14, MTSS2, MTX3, MUTYH, MVD, MXD3, MYBBP1A, MYL12A, MYMK, MYO19, MYSM1, MZT1, N4BP2L1, NAA38,
NABP1, NABP2, NADK2, NAGPA, NAMPT, NANP, NAP1L5, NAPA, NARF, NCAPH, NCBP2, NCK1, NCKAP1, NCKIPSD, NCOA5, NDUFA11, NDUFA13, NDUFA2, NDUFA6, NDUFA7, NDUFAB1, NDUFAF4, NDUFB5, NDUFB6, NDUFB8,
NDUFB9, NDUFV1, NEAT1, NECAP2, NEMP1, NEU1, NEU4, NEURL2, NF2, NFAT5, NFATC3, NFE2L2, NFIA, NGEF, NHLRC3, NIP7, NISCH, NKX3-1, NLE1, NLRC4, NME7, NMRAL1, NMT1, NOAZFP, NOC3L,
NOC4L, NOL10, NOL12, NOL6, NOL7, NOL8, NOLC1, NOP10, NOP14, NOP16, NPM1, NPRL3, NR0B2, NR1D2, NR1H2, NR2C1, NR3C2, NR5A1, NR5A2, NRAS, NRDC, NSMCE2, NSMF, NT5DC3, NTHL1,
NUAK2, NUBP2, NUBPL, NUCLEOLIN, NUDCD2, NUDCD3, NUDT9, NUF2, NUP188, NUP214, NUP42, NUP50, NUP54, NUP85, OBI1, OCEL1, OGDHL, OPA1, OPA3, ORAI2, ORAI3, ORC1, ORC2, ORMDL1, OSBP,
OSBPL1A, OSGEP, OSGIN1, OSTM1, OTUD3, P4HB, PAAF1, PACC1, PAEP, PAFAH2, PAH, PAIP2, PALB2, PANK2, PAPOLA, PAPOLG, PAPSS1, PARL, PARP3, PBXIP1, PCDHGA1, PCED1A, PCF11, PCIF1, PCYOX1L,
PCYT2, PDAP1, PDCD11, PDCD6, PDCD6IP, PDCL3, PDK3, PDP1, PDX1, PEBP1, PECR, PEF1, PELP1, PEPD, PER1, PEX3, PEX6, PEX7, PFDN4, PFKFB2, PGBD4, PHACTR4, PHC3, PI4KA, PIAS2,
PIAS4, PIGG, PIGP, PIGR, PIGT, PIGW, PIK3R3, PIM2, PIP4K2C, PKMYT1, PKN1, PKN2, PKNOX1, PLA2G4C, PLA2G6, PLBD2, PLEKHA8, PLEKHA8P1, PLIN2, PLPBP, PMS2, PMS2P4, PNKD, PNO1, PNP,
PNPLA7, PNPO, PNPT1, POGLUT1, POGLUT2, POLG2, POLR1F, POLR3A, POLR3B, POLR3E, POLR3F, POLR3H, POP1, POR, POT1, PPARGC1A, PPAT, PPHLN1, PPIA, PPIC, PPIG, PPIL4, PPOX, PPP1R12B, PPP2R3B,
PPP2R3C, PPWD1, PRCD, PRDX3, PRECSIT, PRELID1, PRKAB1, PRKAR1A, PRKAR1B, PRKN, PRMT3, PRMT7, PRMT9, PRNP, PROC, PRP4K, PRPF19, PRPF3, PRPF38A, PRPF39, PRPF6, PRPSAP2, PRRC2C, PSMA2, PSMA3-AS1,
PSMC3IP, PSMD11, PSMD3, PSMD4, PSME3, PSMG1, PSPH, PTCH1, PTDSS2, PTPDC1, PTPMT1, PTPN23, PTPRG, PTRH2, PUM3, PURA, PUS1, PUS7, PYCR2, QSOX2, QTRT1, QTRT2, RAB21, RAB22A, RAB24,
RAB29, RAB30, RAB31, RAB3C, RAB3GAP2, RAB3IL1, RAB4A, RAB5A, RAB5B, RAB7A, RABAC1, RABEP1, RABGGTA, RAD1, RAD23A, RAD50, RAD51C, RAD54L, RAD9A, RAF1, RANBP2, RANGRF, RAP1GAP, RAPGEF3, RAPGEF6,
RASAL2, RBBP9, RBKS, RBL1, RBM12, RBM12B, RBM18, RBM19, RBM39, RBM42, RBM6, RBM8A, RBMXL1, RBX1, RCBTB1, RCHY1, RDH13, RDH14, RECQL5, REPIN1, RETSAT, REXO2, RFESD, RGL1, RGS2,
RGS5, RGS7, RHBDD3, RHEBL1, RHOA, RHOBTB3, RHOC, RIDA, RILP, RIOK1, RLF, RMND1, RMRP, RNASEK, RNF115, RNF166, RNF185, RNF34, RNF44, RNF7, RNFT2, RNMT, RPA1, RPF2, RPL10,
RPL11, RPL22, RPL22L1, RPL23, RPL24, RPL26L1, RPL27, RPL36, RPL37, RPL5, RPL7L1, RPL9, RPLP0, RPP30, RPS14, RPS15, RPS21, RPS27, RPS28, RPS6KB2, RPS8, RPS9, RPSA, RPTOR, RPUSD4,
RRAGB, RRM1, RRP12, RRP15, RRP9, RRS1, RSAD1, RSL1D1, RUFY1, RUSC2, RWDD1, S100A13, S100A6, SACK1G, SAMM50, SAP30, SAP30BP, SAR1B, SASH1, SBDS, SBNO2, SC5D, SCAF1, SCAMP3, SCAND3,
SCAP, SCARNA2, SCD, SCFD2, SCLT1, SCLY, SCPEP1, SCRN2, SDCBP, SDCBP2, SDCCAG8, SDF4, SDHB, SDHC, SEC11C, SEC22B, SEC23B, SEC23IP, SEC24A, SEC61A2, SEC61G, SECISBP2, SECISBP2L, SEL1L, SELENOS,
SEPTIN10, SEPTIN2, SEPTIN7P2, SERAC1, SERPINA10, SETD6, SETDB1, SF3B1, SF3B5, SFXN2, SFXN5, SGO1, SGSH, SH3RF2, SIKE1, SIRAL1, SIRT2, SKIC3, SKP2, SLC11A2, SLC12A7, SLC15A4, SLC16A1, SLC17A9, SLC19A2,
SLC23A2, SLC25A13, SLC25A16, SLC25A31, SLC25A32, SLC25A33, SLC25A38, SLC25A5, SLC26A11, SLC26A2, SLC30A6, SLC31A2, SLC33A2, SLC35A5, SLC35D1, SLC35D4, SLC35E3, SLC36A1, SLC37A3, SLC38A7, SLC39A11, SLC39A14, SLC3A2, SLC43A1, SLC5A6,
SLC60A2, SLC66A1, SLC68A1, SLC7A6OS, SLF2, SMAD6, SMCR8, SMG7-AS1, SMNDC1, SMYD4, SNAPC5, SNF8, SNHG10, SNHG12, SNHG5, SNHG7, SNHG8, SNIP1, SNORA71C, SNORD110, SNORD17, SNRNP48, SNRPB2, SNRPD1, SNRPE,
SNRPF, SNU13, SNX13, SNX17, SNX2, SNX3, SNX5, SNX8, SOAT1, SOCS4, SORL1, SOWAHC, SPAG8, SPAST, SPC25, SPCS2, SPG11, SPNS1, SPOCD1, SPRYD4, SPTLC1, SPTSSA, SQLE, SRA1, SRFBP1,
SRPRA, SRRD, SRRM1, SRRM2, SRSF1, SRSF11, SRSF2, SRSF6, SSBP1, SSNA1, SSR1, SSR3, SSU72, ST13, ST6GALNAC3, ST7, STAM2, STAMBP, STARD10, STARD13, STIL, STK35, STK4, STMN1, STOM,
STOML2, STRBP, STX12, STX16, STX16-NPEPL1, STX5, STX6, STXBP2, SUB1, SUDS3, SULT2A1, SUMF1, SUMO3, SWI5, SWSAP1, SWT1, SYNRG, SYPL2, SYVN1, TADA1, TAF12, TAF1C, TAF6L, TAFA4, TATDN1,
TBC1D13, TBC1D15, TBC1D17, TBC1D20, TBC1D5, TBC1D8, TBCB, TBCCD1, TBCEL, TBK1, TBL1X, TBL2, TCEAL7, TCEAL8, TCEAL9, TCEANC, TCTA, TDG, TDRD3, TECR, TEF, TESK2, TEX10, TFB2M, TFCP2,
TFPT, TGFBRAP1, THAP1, THAP10, THAP6, THAP7-AS1, THAP9, THOC1, THPO, THSD1P1, THUMPD1, THUMPD2, THUMPD3, TIGD4, TIMELESS, TIMM10, TIMM13, TIMM22, TIMM8A, TINF2, TKFC, TLE3, TM4SF1, TM7SF3, TM9SF2,
TM9SF4, TMBIM6, TMED10, TMED7, TMED7-TICAM2, TMEFF2, TMEM101, TMEM102, TMEM106B, TMEM116, TMEM123, TMEM126A, TMEM126B, TMEM132A, TMEM144, TMEM147, TMEM14A, TMEM14B, TMEM14C, TMEM169, TMEM184A, TMEM186, TMEM198, TMEM208, TMEM232,
TMEM33, TMEM42, TMEM43, TMEM52, TMEM59, TMEM60, TMEM67, TMEM97, TMTC3, TMX4, TNFRSF21, TNKS2, TNPO2, TNS4, TOLLIP, TOMM20, TOR1A, TOR3A, TOX4, TP53BP1, TPD52, TPD52L1, TPD52L2, TPP1, TPP2,
TPST1, TPT1, TPX2, TRAF3IP2-AS1, TRAPPC2L, TRAPPC3, TRIAP1, TRIM25, TRIM3, TRIM33, TRIM42, TRIM47, TRIM5, TRIM72, TRIP4, TRMT1, TRMT10C, TRMT1L, TRMT2A, TRMT6, TRMT61A, TRPM7, TRUB1, TSN, TSPAN3,
TSR2, TTC3, TTC32, TTC33, TTC4, TTK, TTLL4, TUBA1C, TUBE1, TUBGCP3, TUFT1, TULP3, TXLNG, TXNDC16, TYW1, U2AF1, U2AF2, U2SURP, UBA52, UBE2B, UBE2V1, UBE2V2, UBE3D, UBE4A, UBE4B,
UBQLN1, UBXN1, UBXN4, UBXN6, UBXN8, UCHL5, UCK2, UGT1A1, ULK3, ULK4, UNC79, UNC93B1, UNK, UPK1B, UPP1, UPRT, URB1, URB2, UROD, USF1, USF2, USHBP1, USP11, USP2, USP20,
USP32, USP36, USP5, USP6NL, UTP15, UTP18, UTP20, UTP25, UTP6, VAC14, VAPA, VCP, VEZT, VGF, VIPR1, VMA12, VMA22, VMP1, VPS11, VPS16, VPS18, VPS26A, VPS26C, VPS35, VPS37B,
VPS41, VPS4B, VPS50, VPS8, VRK3, WARS1, WASHC2A, WASHC2C, WASHC2EP, WASHC4, WASHC5, WBP1, WBP2, WBP4, WDFY1, WDHD1, WDR18, WDR19, WDR25, WDR41, WDR43, WDR53, WDR5B, WDR6, WDR7,
WDR77, WDR81, WDR90, WDSUB1, WEE1, WRNIP1, WSB1, WWP2, XAB2, XKR9, XPO1, XPO4, XRCC3, XRCC6, XRRA1, XYLB, YAF2, YIPF2, YIPF4, YJU2, YTHDC2, YTHDF2, YWHAE, YWHAZ, ZBED3,
ZBTB24, ZBTB25, ZBTB26, ZBTB3, ZBTB40, ZBTB46, ZBTB49, ZC3H10, ZC3H11A, ZC3H4, ZCRB1, ZDHHC16, ZDHHC4, ZFP36, ZFR, ZFYVE26, ZNF100, ZNF17, ZNF184, ZNF195, ZNF2, ZNF202, ZNF207, ZNF226, ZNF253,
ZNF280A, ZNF286A, ZNF296, ZNF331, ZNF335, ZNF337, ZNF343, ZNF354A, ZNF354B, ZNF408, ZNF417, ZNF420, ZNF430, ZNF483, ZNF507, ZNF512, ZNF526, ZNF527, ZNF548, ZNF549, ZNF552, ZNF561, ZNF565, ZNF57, ZNF595,
ZNF622, ZNF628, ZNF644, ZNF669, ZNF682, ZNF688, ZNF767P, ZNF770, ZNF776, ZNF783, ZNF79, ZNF799, ZNF843, ZNF844, ZNF879, ZNF883, ZNF90, ZNRF2, ZSCAN20, ZSCAN25, ZSWIM1, ZSWIM7, ZZZ3
